6-phosphofructo-2-kinase activity
Homo sapiens, Gene Ontology annotations

Catalysis of the reaction: beta-D-fructose 6-phosphate + ATP = beta-D-fructose 2,6-bisphosphate + ADP + 2 H+.

Identifier: GO:0003873
Parent terms: is a phosphofructokinase activity
Aspect: molecular function
Evidence codes: EXP inferred from experiment; IBA biological aspect of ancestor; IDA direct assay; IEA electronic annotation; ISS sequence or structural similarity; NAS non-traceable author statement; TAS traceable author statement

Genes annotated directly (4):
- PFKFB1 (6-phosphofructo-2-kinase/fructose-2,6-biphosphatase 1): enables, EXP PMID:10095107; TAS PMID:12379646; EXP PMID:15896703; EXP PMID:2837207; 4 more
- PFKFB2 (6-phosphofructo-2-kinase/fructose-2,6-biphosphatase 2): enables, EXP PMID:10095107; IDA PMID:11069105; EXP PMID:15896703; EXP PMID:2837207; 4 more
- PFKFB3 (6-phosphofructo-2-kinase/fructose-2,6-biphosphatase 3): enables, IDA PMID:10077634; EXP PMID:10095107; EXP PMID:15896703; IDA PMID:17499765; 5 more
- PFKFB4 (6-phosphofructo-2-kinase/fructose-2,6-biphosphatase 4): enables, EXP PMID:10095107; NAS PMID:10095107; EXP PMID:15896703; EXP PMID:2837207; 3 more

Complexes and other annotated entities (3):
- 6-phosphofructo-2-kinase/fructose-2,6-biphosphatase 1 complex: enables, IDA PMID:12379646
- 6-phosphofructo-2-kinase/fructose-2,6-biphosphatase 2 complex: enables, IDA PMID:27802586
- 6-phosphofructo-2-kinase/fructose-2,6-biphosphatase 3 complex: enables, IDA PMID:1749976
